L-arginine catabolic process
Candida parapsilosis CDC317, Gene Ontology annotations

The chemical reactions and pathways resulting in the breakdown of L-arginine.

Identifier: GO:0006527
Synonyms: arginine breakdown; arginine catabolism; arginine degradation
Parent terms: is a arginine metabolic process; is a amino acid catabolic process; is a proteinogenic amino acid catabolic process
Aspect: biological process
Evidence codes: IEA electronic annotation

Genes annotated directly (2):
- CAR1 (arginase): acts upstream of or within, IEA
- CAR2 (ornithine-oxo-acid transaminase): acts upstream of or within, IEA
